Leber congenital amaurosis 9
Homo sapiens, Alliance of Genome Resources disease annotations

A Leber congenital amaurosis that has material basis in mutation in the NMNAT1 gene on chromosome 1p36.

Identifier: DOID:0110005
Synonyms: amaurosis congenita of Leber, type 9; LCA9; Leber congenital amaurosis, type 9
Parent terms: is a autosomal recessive disease; is a Leber congenital amaurosis
Evidence codes: IAGP association of genotype and phenotype; IEA electronic annotation

Associated genes (1):
- NMNAT1 (nicotinamide nucleotide adenylyltransferase 1): implicated via orthology, IEA based on Nmnat1 (Mmu) | implicated, IAGP
